# regulation of pyruvate decarboxylation to acetyl-CoA

Organism: Bos taurus
Source: Gene Ontology annotations
Aspect: biological process
Evidence codes: IBA biological aspect of ancestor; IEA electronic annotation

Any process that modulates the frequency, rate or extent of the chemical reactions and pathways resulting in the formation of acetyl-CoA from pyruvate. In most organisms, this pathway links glycolysis to the TCA cycle, by a series of three reactions carried out by a multisubunit complex called the 'pyruvate dehydrogenase complex', even though pyruvate dehydrogenase activity describes only one of those reactions.

Genes annotated directly (3):
- BCKDK (branched chain keto acid dehydrogenase kinase): involved in, IBA
- PDK1 (pyruvate dehydrogenase kinase 1): involved in, IBA; IEA
- PDK2 (pyruvate dehydrogenase kinase 2): involved in, IEA

Further genes annotated to more specific terms (3):
MAPK1, PGK1, SIRT4

Identifier: GO:0010510
Synonyms: regulation of acetyl-CoA biosynthetic process from pyruvate
Parent terms: is a regulation of acyl-CoA biosynthetic process
Regulates: regulates pyruvate decarboxylation to acetyl-CoA
Child terms with annotated genes: negative regulation of pyruvate decarboxylation to acetyl-CoA (3)
